Organism: Mus musculus (genes given as human orthologs)
Source: Harmonizome dataset Allen Brain Atlas Adult Mouse Brain Tissue Gene Expression Profiles
Set type: tissue
Association: gene-tissue associations by differential expression of gene across tissues
Measurement: gene expression by in situ hybridization

High expression (1206):
B9D1, UBN2, TAF1C, PCDHGA9, EXOC2, EHD2, MAPKBP1, HEY2, FITM1, ZBTB44, KRABD3, BATF2, NFE2L3, CHD8, KRT39, CCNT2, CNTN6, QTRT2, LRRC20, TREML1, ROBO3, RBL2, DNAJC12, STK36, FBXO24,
PPP2R5B, LOC390937, ARHGDIB, PRR29, PRDM14, CBLL1, PTPRC, KRT26, PHACTR4, TMEM225, RPRD1B, PHF8, CCNI, TCF20, KRT40, PROP1, FMOD, MS4A1, CA5B, ALOX5AP, LOC101929469, ANAPC11, HEATR5B, RUNX1T1, CADM3,
HYLS1, CCDC171, SALL2, HECTD4, GABPB2, PCED1A, TMEM151B, PTPN9, IFFO1, MEX3D, RRP1B, VPS9D1, ATXN7, EXOC3L2, ZRANB1, PI16, GOLT1A, CDKN1B, HIPK3, ZKSCAN1, DIDO1, PLCH2, BRD10, PSCA, TBC1D22B,
BRMS1, KMT2A, ST3GAL2, CNOT11, ITCH, MRTFB, OR4C3, RAB21, ZNF518A, IMPDH1, PHACTR3, ADAMTSL1, ZMIZ1, CCL13, DNM3, CASR, ST8SIA2, C1orf21, MYBL2, PRIMPOL, SCNM1, CD248, DPF3, SMARCAL1, PBK,
KRT5, OCSTAMP, BEAN1, TMEM145, VEGFA, SMC3, KAT6A, GLP2R, SMARCD2, KCNK6, DUSP5, PIGS, ZNF687, NALF1, PYCR1, SYDE1, MLXIP, MAZ, FNBP1, SCAF11, FABP2, ZNF605, PXN, ATL2, SNRNP200,
DYNLT1, RAMP2, CDCA5, MAX, CHN2, ACR, CPA2, NDUFB7, UBASH3B, SRRM4, SLC7A8, STK35, PLA2G4D, ITGAL, ROR2, PARP6, DRC5, PEX10, USP6NL, KCNC1, ATN1, SEPTIN3, HERPUD2, ADAM32, TFIP11,
CLEC14A, INTS6, TMEM202, CLCA4, KMT5A, CDH15, CHTF8, NFE2, SH2B1, TLX3, KCTD2, CFL1, NMNAT2, ZNF526, SLC24A1, PCDHGA8, BANF1, SERINC2, VPS13B, HOXC13, CRELD2, SYNE1, CRY1, SLC16A9, PLXNB2,
RNF182, DGKD, IGF1R, ZNF710, TAF9B, NUP188, SCRN1, CCT8L2, SKIC3, CD37, ABLIM1, CFH, CNKSR3, ZNF12, FURIN, MMP25, CLCN1, TAS2R46, KRTAP13-2, TMEM174, RNF112, CCPG1, SPOP, GFY, NAALADL2,
SLC25A30, RSPO4, SIAH2, SAP130, CRTC1, MPP3, CHD7, NKAIN1, GIT2, HBP1, NREP, HIF1A, LIAT1, MTCH2, SAMD10, NR6A1, TOMM40L, MTUS2, ARFRP1, USP36, TPRA1, SIK2, UNK, HEPH, FUNDC2,
CELF4, WNK2, TXLNB, TIPE2, TEP1, LRCH4, A2M, TLR5, BICRA, NEURL1, ZCCHC4, SOX14, GCM1, FRS2, DOT1L, HTR5A, ESAM, SAXO6, ROBO4, RIMS3, DMRTC2, KRT18, TBX4, FNDC8, SKI,
ARK2N, ATP6V0D2, PAN2, ZFP36L1, OR1L8, ZNF322, TMEM71, NEUROD1, HEPACAM2, GID8, GPR137C, AVEN, ZNF787, CBLIF, GLIPR1L2, TCN2, OR1M1, CHERP, STAP2, STXBP5L, POLR2H, PHF3, GSKIP, EFEMP2, MTO1,
APLP2, ALKBH5, PPARGC1B, PNPLA3, SUN1, EIF2AK2, TMEM132A, NUMB, PFAS, CPXCR1, PAPOLB, CPSF7, EXPH5, ADAM2, ACOT2, METRN, SRCAP, C5orf15, RAD21, RAB5B, MTCL1, PPP1R14B, BMPR1A, ADGRE5, WDR44,
PWWP2A, NUFIP2, VGLL3, SRRT, CIRSR, MYF5, RFT1, C1QTNF12, RFX4, GRIK2, ATP6V1C1, ETV1, LALBA, CCNA1, YPEL2, TMEM230, IL16, TRAT1, DNMT1, PPP1R10, UBL7, ISX, PCDHGA4, HDAC8, ETV4,
DRC7, CDH5, CCL11, RPH3A, KLF3, HERC3, KDM5C, RNF43, MLPH, WSCD2, KCNN3, MAN2A2, RILP, RAPGEFL1, ANKRD53, RAI2, PCDHGB5, SLC20A2, MMP24, KCNQ1, NHERF1, PHLDB1, MLLT6, NOBOX, PC,
SLC22A4, BRD2, CNPPD1, DDX17, C4orf51, ANXA6, ERVFRD-1, ACACB, JMJD1C, SLC19A1, KCNT1, PLA2G2F, DGKK, PPFIA1, RGL3, FOXP3, BTG1, C16orf46, TMEM47, CDT1, IBTK, SESTD1, KCNJ9, LCAT, TMC8,
GOLPH3, TIMP4, SNAI2, PON3, ELAVL3, KCNN4, PRDM16, GPAT3, CD300A, HNRNPL, APPL2, ERICH6, ITGA2, HCN4, H4C16, SPHKAP, ZNF780B, BRPF1, PITPNM1, GALNT13, OR52J3, ITPRIPL2, REV1, KRT73, SNRK,
KIAA2013, ST8SIA5, INPP5B, CHRNG, KY, ASPH, COX6B2, NUMA1, FNDC3B, KHNYN, ACKR1, CNBP, EOGT, GRID2, ECM2, GRIN2C, SCYL2, MRPL49, KRT76, ARHGEF19, ILDR1, HEYL, GRM4, TJP2, SGMS2,
PCK1, INSM1, CBLN1, MYO10, PCYOX1L, TMEM91, HOXA5, VIM, DHRS4, DCTN1, ZNF219, PSPC1, ODF2, CALB2, CAMKK2, ATF7IP, MYBPC1, GANAB, SLC6A17, ASTN2, TNS3, EDNRB, NUP153, FAM107A, ZNF717,
DVL3, AQP4, TMEM72, NECTIN1, SPTB, NFATC2, SSC5D, PAPPA2, HIPK2, BCL6, MXRA8, OPRD1, RO60, SLC4A4, CIZ1, NAAA, ULK1, SAXO5, HCFC1R1, PIM1, GEMIN7, PLTP, SMG1, GSAP, GPR39,
MAST1, ADISSP, TIGD5, LOC100507656, AP2A1, RUSC1, PIEZO1, PHLDB2, COMMD7, CYB5D2, KL, NLRP10, NWD1, EXTL2, PGPEP1, AK8, IGF2R, LAMTOR3, PSORS1C2, ARFGAP1, ZIC1, COL1A2, ERC1, PPP2R2C, THEM5,
KLHL38, ITGB1BP1, PCGF2, H1-0, NFIC, SFXN5, NTN3, SLC1A6, DAO, DUSP10, S100A1, SPEM1, THRAP3, ZNF445, RNF19B, CDKN2AIP, RHOD, DIPK2A, PLEKHG6, TTLL5, KIT, TMBIM1, GNB5, COX11, CYP4A11,
USP28, IGFBP2, KCTD12, LIN7A, CEP85, GLDC, SSTR5, SRGAP2, PHACTR2, RNF213, SPAST, P2RX4, HOPX, ZNF583, MMP2, CLIC3, RASAL3, ELOVL4, AIG1, MTG2, FGD3, RDH11, DDX51, ZNF646, EN2,
DELE1, GGH, MIDN, CCNK, RELN, CORO2B, RIMS2, GOPC, PREX2, POGK, ARL4C, SIL1, ARAP1, CYTH3, LGALS9B, CDK12, PSD2, SRL, STK17B, CDIN1, ACAA2, PCOLCE, PPP1R17, STRN3, PLEKHD1,
MTUS1, SYNDIG1, PTPRB, GRIA4, APH1B, PROK2, ALS2, CUL3, SLC25A16, ATP2A3, RBM8A, SPMIP8, MICAL3, GAREM2, SLC9A3, SAT1, CEP76, TUBE1, SEPTIN9, PPP1R18, STRA6, PMM2, SOBP, PUM2, SMIM24,
ATXN7L1, PRR15, PRAG1, UBL3, TSNAXIP1, FAM117A, CA4, IL17D, ECH1, SOCS5, ATF1, ANKRD22, SNED1, TRIM29, CDH3, ST8SIA6, DVL2, ACE2, PDE5A, PLEKHO1, SGMS1, GJD4, NEUROD2, TEAD1, RASSF3,
CYB561A3, SIX2, TTPAL, PAGR1, LGI4, KNDC1, TMEM243, PAXBP1, GAREM1, PCDHGB2, SERPINH1, DDX6, B3GALNT2, GDF10, CASQ2, PCP2, MYPOP, SHLD2, PCBP4, CCT6B, TMEM208, ARHGAP31, ETFB, TMEM108, ZNF385B,
IGLON5, CARD9, MYORG, NFIA, NRM, SPRY3, HEG1, PHC2, MORC4, WASF1, PCDHAC2, PAQR6, ITGB8, LXN, SERPINB9, DTX1, POLR1B, GNG13, TADA2A, RGS5, PSEN2, DOCK9, OR51B6, HBEGF, TRPV4,
TMEM109, TSPAN11, TAF4B, TEX261, IFT140, EFHB, CALHM2, SLC26A11, FKBP5, CRHR1, HOXC9, RTP1, PHGDH, TRPC3, HNRNPU, ERCC4, GLI2, BRD9, GGACT, FOLR1, UGGT2, CNR1, TP53INP2, POLR3GL, PIGA,
FAM107B, LHX1, BRF1, HOMER3, RAB3D, GM2A, RPTOR, SELENON, ANKRD40, CDC42EP4, LURAP1, SYNE2, MYF6, CITED2, CABP4, C14orf39, COL18A1, RPRD2, ING3, INPP5E, TPCN1, KAT2A, RUNDC3B, ABCC4, RPS6KA1,
ZBTB46, LGALS3BP, PALM, DEF8, SAMD8, ABCG1, DLST, ZNF444, ZEB1, DLL4, ACE, SEC14L3, CERK, PTPRR, SON, LHPP, BCAR1, CEP295NL, SUSD6, CDC42BPA, PLPP6, PLCB3, FAM78B, DMXL1, SLC35C1,
ARHGAP33, BRCC3, PTCHD4, SLC2A1, CES3, GFM2, HHEX, SLC6A1, SCX, MTSS1, CEP126, INPP4A, P2RY13, PEX13, CITED1, RBP1, SETD2, MYBPC3, GHRH, CFAP300, CA12, CBLN3, ICMT, CFAP263, PBX1,
TIMM21, PRM3, IRS2, NR1I2, NEK6, DAXX, LIN28A, SPARC, PRRG2, PNN, CENPP, TIFA, SLC27A2, PIK3R6, RAB40B, STRIP2, KRT27, PELP1, GOLGA7B, CLTRN, WFDC2, PLA2G2E, ATP2B3, SLC16A11, PTPRZ1,
SPATA2L, ARHGAP26, ECE1, E2F5, CDH22, GBF1, CALU, RLIG1, PRPF6, SLC29A4, CBLB, PLAT, TBX10, PLXDC1, SEC61A1, TRIM10, SPATC1L, PODN, PTAR1, ECRG4, PEPD, GPR63, PTPN21, PSMD4, FOXI2,
CD9, AMELY, PLA2G7, ZCCHC8, ORAI3, PCSK6, RNH1, CEP72, STAC, GPRC5C, FOXP4, BHLHA9, ZSWIM9, TSPAN9, NUP37, KLF11, GP1BA, RFX1, ALDH7A1, ITPKB, MSX1, MNT, RAPGEF4, DLX4, PTPN13,
SEMA6D, C1QTNF5, TMEM150B, TNS1, ARHGAP5, MLEC, WDR86, PTGFR, CLDN1, ZIC2, B2M, SHPRH, CTSV, TATDN2, UPK2, B3GNT5, MSN, CREG1, ANKRD60, CDCP1, SMARCD1, PBRM1, CFAP52, ITGB2, ZNF23,
SOS2, IQGAP3, MRGPRX1, EPN3, STK11, DAP, ITFG2, CAB39L, EMC7, SYBU, TMEM135, SLC1A3, CCDC68, HEBP1, INPP5A, SYVN1, IGFBP7, AKT2, PKP3, SYAP1, SELENOS, COL5A1, ASXL1, LYZ, LYPD5,
LDAF1, POP4, TNFSF12, SMOX, ARHGAP21, ATP1B2, FOXR2, BARHL2, RASSF9, CNTFR, MAP4K4, CCDC42, PKLR, ARHGEF37, MAGI2, ATP4B, SVIL, TOB1, GPR119, ETFA, CFAP107, PSME2, RENBP, EEF1AKMT1, XRCC1,
ST6GALNAC4, SIKE1, ACADSB, SACK1A, CIMIP4, XYLB, TOR3A, AFF1, PLK5, FOXK2, AP1M2, TMEM267, SP6, MSI1, MCC, SRI, STEAP1, CARD6, APLN, PGK2, ATP13A3, ZNF638, SLC24A5, MTMR4, TAFA3,
PAX2, MRPS15, TTR, STK40, PCDHGC3, DPP6, TMEM41A, LRRC32, ZP1, HTRA3, LIPI, TSACC, TEX2, DCUN1D5, KANK2, FZD4, MYO7A, OCA2, ST6GALNAC2, DAB2, CNPY1, HADH, YTHDF3, NAV2, TAPBP,
RPS6KB2, ARRB1, PIEZO2, SERTAD3, LRRC52, BNIP5, THBS1, ANKS6, RYR1, ZNF608, TXLNA, SDR9C7, SPATA22, SAXO2, SNX17, INTS11, PKN3, CEP295, PRICKLE3, PHC3, SLC16A2, SEL1L3, GSC, MAT1A, OPTC,
TBC1D1, THSD7A, TAAR2, SCN2B, SEC14L2, SRP68, KCNK5, KRT4, VASN, CTRB2, WASF2, EPB41L1, APOOL, ASIC1, DDX60, TAS2R39, ZNF585A, METAP2, SLC25A18, ERRFI1, KCTD13, CDKL4, PHF21A, A4GNT, ZNF316,
TYSND1, LGR4, PTGES3L, SPMIP3, POLR3K, SLC66A2, STPG3, SLC22A8, LRIG1, CNN3, ECHDC1, TEX13A, ACSBG1, PLP2, EHMT2, ZNF521, GPR108, PORCN, ARMC7, RMDN3, DEGS1, MAPKAPK2, HEPACAM, ADCK2, PLCB4,
HPCAL1, RALGPS1, SUSD3, LFNG, CENPI, ZDHHC14, PDHX, TSPAN15, CDH18, PDCL, ACBD5, GRIK4, PRDX1, SLC25A19, UBTF, DMRTB1, ACKR4, TREH, LAPTM4B, PDX1, TKFC, KIF22, HSD11B1, PIWIL4, ZBTB37,
TFAP2B, ZNF235, NOL4L, PRLR, SPSB1, PNPLA1, CD63, TRIM71, ZBTB26, NADK2, CXCL14, JUP, SLC60A2, FCGRT, SCUBE3, PDIA4, INCENP, COX10, PPM1B, COL1A1, MFRP, HEMK1, LTBP3, RAB5IF, DHX38,
ZHX2, BGN, ITGAX, PLEKHG2, ANO6, C9orf50, NTN1, TPST2, TSLIG3A, PPP6R2, ELMOD3, KATNB1, ZC3H6, GPR37L1, BCAR3, PRPF38B, AMER3, IL25, CCR7, LRRFIP1, ARSI, POLM, DARS1, P2RY6, ALDH2,
PKD1L3, PTPRM, KCNIP4, ARL6IP6, F5, ADAMTS4, GNAQ, PHF5A, HMGXB4, MPIG6B, SHBG, COLEC12, DNAL4, KDM6A, C20orf173, HIF3A, G6PD, PRR32, IL36R, GLUD1, IL21R, SH3GL2, POU4F2, CA7, COA8,
CD200R1L, KCNA6, TCF4, YIF1A, ABCA4, DBI, MRM1, PGAP3, CCL3L3, PUS7L, DDA1, COL8A2, ACAD8, TLCD3B, DIPK1B, TET3, NCAPH, SCNN1B, MRPS6, ENAM, KCTD8, GID4, CXCR3, LY6D, ZIC5,
SEC16B, LINGO3, NCOA1, RS1, MCOLN3, CXXC5, STEAP2, ITGA3, HOXC8, CTBP2, FBN1, COQ10A, N4BP3, ANAPC1, ALS2CL, AEBP1, HES3, GPAM, MMP28, NUP107, PLAG1, SLC15A5, CP, SDC3, MICU3,
CLDN2, OSM, PAX6, TMEM253, CYB561, OPN3

Low expression (402):
RTCB, ALDOB, ATP11B, SIDT1, ARPC1A, MARCKSL1, FTSJ3, CPNE5, DR1, ZNF280D, BRINP3, EXOSC2, TGFBR1, PLA2G6, EEF1B2, SLC18A3, USE1, DNAJC21, RALYL, EIPR1, FRAT1, ALG6, B3GALNT1, MTMR6, NR2C1,
GALNT14, HTR1A, CMSS1, RPAP3, RAD54L, STX17, DCT, TBC1D13, AARSD1, TRHR, ARNT, KCNT2, NIPAL3, PCDHA5, PRR12, WDR74, ADAM30, LGALS12, FANCL, CYB5B, DHX30, TLR9, NECTIN3, HYAL1, CSNK1E,
PTRH2, ATL1, MIS12, EPM2AIP1, ANKRD46, LRRTM4, SUPT6H, TGFB1, GADL1, YIPF5, ZNF410, MEGF8, ANKRD28, PPID, RASAL1, COMMD10, CDC7, FRMD8, OR2T8, CWH43, GPS1, C19orf44, BMAL2, UNC119, SPDEF,
EVC, CRYL1, CHAF1B, DPF1, ARPP21, LCN6, PRELID1, CUL5, NVL, KDM4B, SLC6A7, PRKAR1B, PPP1R9A, MAP3K10, SLC38A7, OR51F2, COQ7, PROX1, BCCIP, LRFN2, PPP1R14C, TUBGCP3, GDF5, PRPF38A, NUCB2,
GALNT16, TIPE3, REST, CRH, ATP8B2, RBM6, NIN, FAM3C, CCDC27, CLCF1, GABPA, SOX12, CYTH2, TFR2, GTF2H3, ACP7, XYLT2, AGR2, DICER1, ANGPTL1, KLK9, FGF3, SLX4, TMEM175, PUS10,
FSTL5, PLPP2, GART, PI4KA, TTC14, MOSPD3, LTA4H, ASPDH, ATG13, RCHY1, UTP15, SPCS2, RHAG, KTI12, FKBP3, ZDHHC2, ARHGAP4, MEMO1, MACO1, PTGER2, F8, HIRIP3, KLHL20, CPA4, UBE2A,
SFXN2, WDR5, UCHL1, PDE4B, MYCBP2, NFYB, IFT56, GRAMD1A, NUDCD3, SGIP1, SH3GL3, ANKRD61, IL18BP, PRKAR2B, AGO1, FBXO45, EXTL1, BEND7, CEP170, PDLIM7, TBC1D14, TRUB1, SGSM2, LRTM1, PLXNA3,
GPT2, COMT, SUMO1, ZNF365, CD2BP2, RAB6A, PSD, KEAP1, UVRAG, POU2AF1, MAP2K2, CBLN2, CCDC28A, NGB, TRIM39, GSTM3, COL6A2, TMPO, USP22, KAT14, HSD17B10, FBXW11, FBXO22, ARHGAP28, CBX5,
AMPH, MMP16, RAB23, N4BP2L2, ERP44, FBF1, SENP8, ERCC8, TRAPPC6B, EPCAM, OPRM1, SNAPC1, FAH, RDH10, SLC35F2, TACR1, MDP1, HBS1L, PPFIA3, BNIP3L, CACNG8, GALR2, SYN1, STXBP6, ENTPD6,
IL1RN, RPS21, PLEKHM1, LRRC57, GPX3, TMEM121, C4orf33, ETNK1, DOHH, CNOT1, ARMC8, DDX39A, DLX6, RPS23, PIANP, SLC25A32, THOC3, DYNC1LI1, IP6K2, COX15, CDH10, MARCHF5, PSMB4, DDB2, SLC35A1,
STX1A, CACNA2D1, PUS7, DBN1, RPS11, KANSL2, INTS3, NKAPD1, DEDD, WDR47, ALDH1B1, TRMT1, FAM234B, MARCHF6, SLF1, VPS11, ESPL1, SPACA4, ANAPC4, WDR4, DCTN3, SLC12A7, HAUS6, TEX10, MAPK8IP3,
CFAP68, CHD1L, KIFC2, ATOH8, NEK7, SCN3B, THAP4, DYNLL1, FABP5, DUSP19, DYNC2H1, MRM3, PTPRN, FLRT3, PPRC1, EIF2B2, SULT4A1, PLAUR, OPN1LW, RPL8, RBSN, DKK2, POT1, RPL30, CYB5R4,
TRPC4AP, CSMD3, COG2, FMC1, ARID3B, PSMB5, RPS6KA2, SMAP2, ANO2, HNRNPD, CCNH, CDRT4, FAT3, PGAM1, PTPN11, TRMT10C, HCRT, OR4Q3, VIPR2, TOX3, TOMM20, GPRASP1, TRO, AKT1, LRRC7,
PTH1R, AFAP1L1, VAMP4, EEF1E1, CEACAM20, ZFYVE16, HTATIP2, RAB27B, KCNK9, UBE2O, MGAT4C, WT1, ABHD14B, GAST, PAFAH1B2, PNMA2, RIOX2, TMEM40, PPIA, CMBL, TMEM138, WFDC1, FGF2, ATP6V1E1, RHBDD2,
VSNL1, VPS26A, PCDHA9, PAK3, HTR2A, SLC15A2, ANKS3, BDNF, YY1, SLC25A51, FCF1, WRNIP1, N4BP2L1, TSEN34, LYPD6B, MAPK9, MRPL4, PALM2AKAP2, KIAA0319, ZMYM3, SWI5, COL24A1, HPCAL4, EID3, N4BP1,
RERG, FAM50A, BORCS5, PCDH11X, PCGF6, PIGY, RIC8A, CHRNA7, IYD, CMTR1, AP2A2, SDK1, RPL37A, MVD, RNASE9, PDE1A, UQCRC1, NUDCD1, ADCY2, FZD6, ACVR1B, PLXNA1, EVL, RXRG, SHOC2,
NDUFAF3, CISH

Gene list: Copula pyramidis, granular layer
